Omega-3 fatty acid metabolism
Homo sapiens, EHMN, ConsensusPathDB

Genes (16):
ACAA1, ACOX1, ACOX2, ACOX3, ACSL1, ACSL3, ACSL4, ACSL5, ACSL6, EHHADH, ELOVL1, FADS1, FADS2, FADS3, HSD17B4, SLC27A2
